Disease: congenital myasthenic syndrome 3A
Species: Homo sapiens
Database: GenCC gene-disease validity submissions
Identifier: MONDO:0014583

Genes (1):
- CHRND (cholinergic receptor nicotinic delta subunit): strong (autosomal dominant, Genomics England PanelApp); strong (autosomal dominant, Labcorp Genetics (formerly Invitae)) PMID:11782989 PMID:12141316
